Organism: Arabidopsis thaliana
Source: AGRIS AtRegNet

Confirmed direct targets, PMID 25533953 (1):
- REV (Homeobox-leucine zipper family protein / lipid-binding START domain-containing protein)

Confirmed direct targets, activated, PMID 25265867 (1):
VND7

Transcription factor: NAC075 (AT4G29230)
